Set: ALLSIL
Species: Homo sapiens
Database: Harmonizome dataset CCLE Cell Line Gene Expression Profiles
Description: Human T cell leukemia established from the peripheral blood of a 17-year-old man with T cell acute lymphoblastic leukemia, T-ALL. (BRENDA Tissue and Enzyme Source Ontology, BTO_0005360)
Set type: cell line
Association: gene-cell line associations by differential expression of gene across cell lines
Measurement: gene expression by microarray

High expression (648):
MYO18B CFTR PTGDR2 TNRC6C ADGRF3 TLX1 SHQ1 ZNF718 ALYREF CEP70 UNG KHDRBS1 PAFAH2 HIVEP3 TMEM131L PTP4A2 CD7 SMPD3 CSMD1 TRDC GNRH1 PTGER4 C8orf44 NOSIP LEO1
PGGHG ICOS TRAV22 NOTCH1 GXYLT2 JRK SLIT1 CASC15 ITK CCAR2 CXCR6 FAM76A EWSR1 FLT3LG TBC1D22B TMEM217 TRAV30 L1TD1 ITGAL GIMAP6 LOC728084 TTC16 MTF2 EVL PDCD7
ZNF136 SRSF2 SLC25A38 CHAF1A TBCD GAB2 SEC31B SH3BP5 BUB1 NUDT9P1 KCNJ11 TRBV7-3 DDX5 KIF15 POLE TRIM14 GIMAP7 CCDC138 PABPC4L SAFB DISP3 UGP2 PRDM16 CD1A CCR8
CD8A CD1E PBRM1 SRPK2 TFDP2 PRMT7 ABCC8 ZNF549 DOCK8 MGC16142 LOC100506504 SRSF1 CEP85L LOC100131655 CEP57L1 SLC29A1 BRIP1 SCGB3A1 RAD54L VANGL1 MCM3 SEPTIN9 CCR4 LOC100507600 GMNN
SNTG2 BCORP1 DHFR2 TREML2 HNRNPM TRAT1 CD247 RNF144A RHOXF1 CD3D CENPO PDE6G BAP1 MCM4 PRKCH CRTC3 LOC100128361 GIMAP1 HACE1 CD1B UBTF GRSF1 DBH-AS1 CARINH CD6
CDCA2 CMAHP EPHB1 RAD51 DCAF7 FNBP1 BUB1B EVPL TRAF3IP2-AS1 TRIM65 LRRC37B TRIM35 GBP4 CD5 JPH1 TUBB ARHGAP19-SLIT1 ZNF317 GIMAP2 LZTFL1 TESPA1 ATP2A1 THEMIS CISH HNRNPD
SEMA4D KANSL3 ZNF551 WT1-AS NRF1 KLF12 FIRRM FKBP5 ENPEP EXOC2 SETD1B LINC00852 ZEB1-AS1 VSX1 ESCO2 HELZ LIG1 PRKDC ARHGEF18 FGD3 SCAI NOD1 NCALD PKD2L2 IDH2
ZNF577 MYT1L HOMER1 HEATR3 IRF1 ZNF646 UMODL1-AS1 KPNA5 PAIP2 DGKA DDX6 DAB1 NDST3 HAR1A NKG7 USP49 PTEN ABL1 RFX7 CARHSP1 ZNF445 DENND10P1 ABI3 BCL11B MCM5
LOC100287015 GPR174 NUP62 ZNF660 POLA1 BLM OR7A17 NEDD1 NEIL3 SEC63 TCF7 GRK3 INTS2 H1-5 MAP3K3 RBMX CNOT6 SIN3A ZNF701 IL18BP SGO1 MSL2 INTS9 LZTS1 FBXW2
SELL AFF1 DGCR5 CXorf65 SH2D1A BHLHE23 SFI1 UBASH3A ZNF416 SIVA1 ZNF490 LCT NKD2 LINC01550 ADA CDK6 FLT4 ELOVL5 ZDHHC15 MX2 EHMT1 DCK WDCP SNHG20 STARD9
HMGB2 TTF1 ZNF10 POLG CLDND2 HCFC1 RFC1 ZBTB1 CTCF STK26 TRAF6 PCBP1-AS1 SOCS1 C21orf58 TMPO VAPA ZNF250 BUD13 ZNF836 SOBP SLTM LEF1 ZNF519 RAB37 NSD2
DCAF1 RHOU CHST2 NANP NSD3 DUS3L BAALC-AS2 ICE2 CAPS2 RETN ATP6AP1L PRKCA SLA2 NUDT21 IFNA8 GGA3 RPP30 ZNF22 DNMT1 SHPRH GRAP2 UBR7 RBM14 ZC3H18 RBP3
CD96 C22orf39 DENND1B PITPNM2 CUL9 CPSF1 GVINP1 ARHGAP11A ABHD18 ZNF439 ZNF614 MPC1 EPHB6 ITGA4 ADAMTS17 GABPB1-IT1 IFNL1 DBF4B MMP25 ZIK1 SH3TC1 ZNF134 MIR646HG ZSCAN32 CELF6
AMBRA1 TRBV7-8 ZNF44 MROH8 FANCI RASGRP1 LINC02878 MAPK8 ZNF71 POLE3 RANBP3 CD3G NCOA5 SRRT LRRC14 CSTF2T ILF3 MCM9 NBEAL2 LHFPL1 DNA2 CPSF6 DTL MCM2 MTNAP1
TYMS LRRC18 SAP30L IL32 ACSM1 CSPP1 CD2 PATZ1 ETS2 CD8B FAM111A ZNF184 ERI1 CD3E ERAP1 DDX42 SSBP3 LOC100130856 TCF19 SRBD1 HNRNPA0 LCK TAF5 BRPF1 FAM170B
HNRNPF FYB1 OSM PTBP1 TMC8 CEACAM21 ZNF814 ZNF738 SENP7 PLK4 DENND6A ADAMTSL2 S1PR4 GNA15 NCR3 ERN1 HOXD12 NPAP1 CTDSPL2 ZNF493 HAUS5 CNEP1R1 TCF20 ATXN3L OSGEP
TSHR SLC35F3 WDHD1 ARPP19 ZKSCAN8 CASP8AP2 SMC2 MKI67 WDR76 PRP4K CDC25B DBIL5P2 ZNF256 RTL10 TAS2R50 ZSCAN25 SPEN CASP10 TMSB4Y ZAP70 CACTIN GNA13 PARP16 ZBED3 SUMO4
FKSG29 MCM6 CAMSAP1 KDM5A EP400 ZNF709 CMTM2 WDR36 CKAP5 HDAC1 FRYL OR5P3 OGN OSBPL5 WDR82 SAMSN1 RRP1B ZNF763 SEPTIN1 SRSF10 LAT MSI2 ZC3H12B HIRIP3 CCR9
MAPK6 MCPH1 PLPBP BTBD2 ZNF197 LOC100505501 SARDH ZFP14 NHERF1 TSPYL3 N4BP2 ADD3 SSNA1 SOFU1 CMPK2 PVRIG MAL LIPJ NUP85 PKNOX1 ZNF69 TFRC GNB5 AKNA CNOT7
USP1 NUCB2 MBTD1 E2F3 RBM12 ARID1A HNRNPR DDX23 CENPU CCDC7 LOC728743 TAS2R10 LOC283693 FAM53B HMBOX1 ZNF592 C16orf89 SUGP1 CARMIL2 JADE3 COX11 C16orf54 DOCK2 EFCC1 IKZF2
CA6 RC3H1 CBX4 NOP14-AS1 TLR5 TRHR RPTOR STMN3 PHRF1 KIF22 DUSP6 LDLRAD4 CREB3L3 CDC25A LOC283588 AEBP1 RAD18 SMIM24 ABRACL TDP1 MAP3K7 CST9 ZSCAN2 USP7 E2F2
ZNF230 DLEU2 GPC2 SLF2 IL2RG CNOT6L CCDC167 LIMS2 FBXO5 EOMES TOX RGL4 SERF2 CTAGE1 HIF1AN BARD1 HTATSF1 ATP10A MCMBP PIK3R5 LDAH ZNF548 KIF11 ZNF263 SEPTIN6
SCAF8 DUT MAGEB18 WEE1 KAT6A TRAF3IP3 PCLAF HP1BP3 PDE7A PCNA KDM8 ACSS1 CD1C RNF168 ZNF43 VAV1 CMTR1 ZNF510 MTBP ZNRF1 RNF8 ZBTB44 HDAC4 IKBKB PHF20L1
RTF1 RASA2 BAHD1 SRSF3 PRMT2IP TOGARAM2 NAP1L4 CNOT10 C9orf43 NEMP1 PCDH12 ATXN7L3B GNGT2 ZNF528 AGGF1 SMARCC1 VPS13C ZFP36L2 LST1 HCG27 ADH5 EVI5L NR2C2 GLI4 TUBA1B
WRN TCHP CDCA5 TLK2 RBBP4 MAX PRR22 ERVFRD-1 SSBP2 RACGAP1P1 KAT14 ARL4C SPOCK2 LTB RRN3P3 PRKAR1B ACKR5 EDC3 NFATC3 RNASEH2B SLC12A5 ZKSCAN4 MDFIC DNTT ZNF461
HEXD ZNF93 DEFB119 NCAPD3 ABT1 DNMT3A MSH3 MTHFD1 ZGRF1 TEX19 RAD54L2 CDC45 LINC00342 DPP4 SVOPL RFXAP KLHDC3 ZC4H2 HSF5 RFWD3 SMAP1 ZNF611 KHDC1

Low expression (356):
PIM3, GALNT1, CSRP1, SOCS5, CTPS2, GLCE, SPATA20, NT5DC1, CAST, CCDC126, TIGD2, PDK1, C9orf152, MSANTD3, SGMS1, BABAM2, ACVR1B, MGST3, AGAP1, AHI1, DYNC2LI1, DPH6, DAD1, LRRC49, CYP51A1,
NFKBIZ, SPOPL, SLC25A13, EHD4, PTPDC1, HEBP1, SFXN5, ST7, TDRD7, SLC15A4, SLC41A1, RIPK2, RNPEP, OAT, ZC2HC1A, PC, LINC00467, EVI5, FUCA1, PCBD1, ASB13, CUL1, PRKCD, LPGAT1, HABP4,
GGA2, MPST, ANO10, VEGFA, TRIM32, GOLIM4, ANKRD9, CAPN2, SMIM20, ATP6V0A1, CCDC148, STX1A, BLVRB, TNFRSF10B, SRSF8, ALDH1B1, SWAP70, PDLIM1, IL6ST, NRBP2, QTMAN, CPEB4, AIG1, ASAH1, HDHD5,
PYCR1, ZSWIM6, KLHL22, GPT2, GRINA, FNDC3B, VAV2, L3MBTL3, ANXA5, RIPOR1, GNA11, PDK2, DPY19L1, TP53BP2, EMC6, PKD1L2, CLCC1, STX7, MRPL41, CHCHD5, ABHD17C, GAS2L3, RELL2, MYO1C, P3H4,
KLHL36, DTD1, IMPA2, LEFTY2, SELENON, GGH, NR4A1, PITPNM3, ITGAV, PCED1A, MYADM, EGLN1, GABARAP, PTPN18, MBNL2, FAM50A, PALS2, TST, HEBP2, RAB1A, ATCAY, TMEM168, B4GALT4, MSRB1, USP53,
SNX2, ECI1, RXYLT1, FCHO2, PJA1, THUMPD2, PLXNB2, PRELID3B, NOXA1, TBC1D12, SLC26A8, DHX32, GCLC, PRNP, MFSD1, SOCS6, THEM4, DKK2, KANK2, KCTD3, CTTNBP2NL, NT5C3B, LACTB2, STX3, SNX9,
SAT2, POLE4, TRIO, LOC285627, MMADHC, CDIN1, CRK, MCRIP2, B9D1, ZBTB38, IZUMO2, NCS1, SC5D, SH3RF1, ETV5, PLOD1, MAP3K5, SLC2A8, GNB3, GYG1, B3GALT1, ENTPD7, TMEM53, DIRC3, COLEC11,
SP5, LGALS3, ENAH, AK1, UNC13B, ABHD6, IDH1, PKD2, TSPO, LOC100506446, COA7, FHIP1A, CCDC50, DUSP18, CYP8B1, TANC2, DST, PAOX, TXNDC17, NUDT14, SLC35B3, RAI2, MTERF2, PELI3, ANTKMT,
S100A10, PRKAR2A, SPIRE1, ZNRF3, UBE2F, NT5DC3, RHOBTB3, TIPARP, AGAP3, TBC1D8, ACSS2, CRELD2, CD59, OR1A1, CMTM4, NPHP3, TBK1, ZBTB7B, CSNK1G3, UGGT2, B4GALT2, LYST, TMEM63B, AKAP7, CCL4,
PSMB5, PAM, UBE2E2, FBXO15, MYLIP, LINC02880, LRP10, MTMR11, HEATR5A, GABRA6, SNX14, C11orf24, ARF4, PFDN4, MIR22HG, SMTN, TTC14, PRXL2C, MAP3K20, PFKM, VPS37B, PRXL2A, ENTPD2, SPHAR, TIFAB,
SHCBP1L, SMIM15, MEAK7, ISOC1, HMOX1, TMEM117, SLC35F2, MBTPS2, SPA17, TMEM106B, FAM234B, OSBPL1A, ZNF286A, DUSP3, TMBIM1, ASPH, ATRN, SRXN1, TPM1, HSD3B1, HOXB-AS3, PRELID2, ARL6, TSPAN6, C1orf198,
LAMC1, PSAT1, EMILIN3, DYSF, COTL1, ENDOD1, HEMK2, ALDH3A2, CD63, CTH, TMEM62, CLCN5, RAC3, MICAL3, RPL39L, FHAD1, CKAP4, USP27X, ZDHHC14, ZNF677, RAP2B, ZFAND4, BMPR1A, FUCA2, TUFT1,
SIX5, SQSTM1, ARHGEF12, MARVELD1, CYB5A, PTK2, CST3, VPS37C, DERL2, TMEM92, TACR3, TMEM231, REEP5, ASL, MINK1, FGFRL1, C17orf58, ATRAID, CHPT1, USP46, CISD1, ETNK2, AOC4P, MAPK8IP1, LINC00311,
FEZ2, RCBTB2, ADAM15, NPTN, LRP6, GPR180, RDM1, TAFA4, PFKFB3, LDLRAP1, ATP2B1, LEPROT, PLS3, TSSK4, IMPACT, SLC22A4, ACSL3, ASIP, UBE2D4, NSMF, S100A16, CUBN, TNS3, GCA, ATOX1,
UNC119, PEX11A, PFN2, MATK, ABCC4, ZCCHC14
